Organism: Drosophila melanogaster
Source: FlyBase phenotype annotations (phenotypic class, or the anatomical structure affected)

Genes whose perturbation gives this phenotype (7):
- Antp (Antennapedia): Antp<14> (somatic clone) PMID:3098627; Antp<20> (somatic clone) PMID:3098627
- aux (auxilin): aux<I670K> (ectopic) PMID:16682530
- Ipk2 (Inositol phosphate kinase 2): Ipk2<20B> (P-stage) PMID:26647185
- Np: Np<1> PMID:17246819
- sc (scute): sc<3>
- sna (snail): sna<Sco>
- Sy (Stubby): Sy<1>

Further genes annotated to more specific terms (5):
- ac (achaete)
- btv (beethoven)
- CtBP (C-terminal Binding Protein)
- gig (gigas)
- N (Notch)

Phenotype: notopleural bristle
A laterally located macrochaeta of the prescutum. There are two pairs of these per prescutum, anterior and posterior.
Identifier: FBbt:00004300
Synonyms: notopleural seta
Parent terms: is a macrochaeta; is a adult thoracic mechanosensory chaeta; is a bristle of mesothoracic tergum; part of prescutum
Child terms with annotated genes: anterior notopleural bristle (5); posterior notopleural bristle (4)
